microRNA set: C12orf76
Species: Homo sapiens
Database: miEAA, miRTarBase mature

microRNAs (2):
- hsa-miR-10a-5p
- hsa-miR-29c-3p
